Gene list: Average Upregulated in Dormancy
Species: Homo sapiens
Database: Enrichr library Enrichr Users Contributed Lists 2020
Set type: gene lists contributed by users
Resource: https://maayanlab.cloud/Enrichr

Genes (1017):
ABHD1, ABHD2, ABHD5, ABL2, ACKR3, ACKR4, ACOT1, ACOT2, ACOT7, ACSL3, ACSL4, ACSL6, ACVR1, ADAM10, ADAMDEC1, ADAMTS1, ADAMTS12, ADAMTS13, ADAMTS14, ADAMTS4, ADAMTS7, ADD2, ADH7, ADM, ADM2,
AEN, AGO2, AGTR2, AHR, AIF1L, AIMP2, AJAP1, AK4, AK4P3, AKAP12, ALCAM, ALDH1L2, AMIGO2, AMMECR1, ANK3, ANKRD1, ANKRD2, ANKRD28, ANKRD37, ANKRD66, ANKS1B, ANLN, ANO1, ANXA10, ANXA8,
ANXA8L1, APEX1, APLN, APLP1, APPBP2, AQP3, AREG, ARHGAP11A, ARHGAP6, ARL4D, ARMCX4, ARSJ, ASAP2, ASF1B, ASPH, ASPM, ASTN2, ATAD2, ATG9B, ATIC, ATP10A, ATP13A3, AURKA, AURKB, AVPR1A,
B3GNT5, BAG2, BAIAP2L1, BCAR3, BCAT1, BCL6B, BCR, BDKRB1, BDKRB2, BLM, BMP2, BMP3, BORA, BRAF, BRCA1, BRINP3, BST1, BTG3, BTN1A1, BUB1, BUB1B, BZW2, C1GALT1, C1QL3, C1QTNF1,
CACNG3, CADPS, CALCA, CAMK2B, CAMP, CASK, CASP3, CAST, CCK, CCNA2, CCNB1, CCNB2, CCNE1, CCNE2, CCNF, CD163, CD276, CD44, CDA, CDC20, CDC25C, CDC27, CDC45, CDCA2, CDCA3,
CDCA5, CDCA7, CDCA8, CDH13, CDH2, CDH6, CDK1, CDKN2A, CDKN2B, CDKN3, CEACAM1, CEACAM5, CEACAM6, CEACAM7, CEMIP, CENPA, CENPE, CENPF, CENPH, CENPI, CENPK, CENPM, CENPN, CENPP, CENPQ,
CENPU, CENPW, CEP170, CEP55, CEP85L, CERS6, CFTR, CHAF1A, CHAF1B, CHEK1, CHL1, CHML, CHN1, CHRM3, CHRNA1, CHST11, CHST2, CITED2, CKAP2, CKAP2L, CKAP5, CLCN5, CLDN12, CLEC4E, CLHC1,
CLSPN, CNR1, CNTN6, COBLL1, COL12A1, COPB1, COPG2, COX4I2, CPM, CRCT1, CRHBP, CRLF1, CRMP1, CRY1, CRYM, CSE1L, CSGALNACT1, CSN3, CSNK1G3, CTH, CTHRC1, CTSG, CTTNBP2NL, CTXN1, CXCL1,
CXCL2, CXCL3, CXCL5, CXCL6, CYP26B1, DACH1, DBF4, DCHS1, DCTD, DDAH1, DDX1, DDX10, DDX18, DDX19A, DDX21, DEPDC1B, DERA, DHCR24, DHCR7, DHFR, DHFR2, DHH, DHRS2, DHRS9, DHX9,
DIO3, DISP2, DIXDC1, DKK2, DLG3, DLGAP1, DLGAP5, DLK1, DLL1, DMKN, DMP1, DNPH1, DOCK1, DOCK4, DPY19L1, DSCC1, DTL, DTX2, DUSP14, DUSP4, DUSP5, DUSP9, DUT, DYNAP, DYNC1I2,
DYNC1LI1, DYRK3, E2F1, E2F5, E2F7, E2F8, ECT2, EDA2R, EDNRB, EFCAB11, EFNA4, EFNA5, EFNB2, EGLN3, EHD1, EIF2B3, EIF2S1, EIF4G2, ELOVL4, EME1, EMILIN2, EML5, ENC1, ENOX1, ENTPD3,
EPHA2, EPHA7, EPS8, ERC1, ERC2, ERCC6L, EREG, ESCO2, ESM1, ETV1, ETV4, ETV5, EXO1, EZH2, F10, F2RL1, F7, FAM110C, FAM184B, FAM78B, FANCD2, FANCI, FARSB, FBLIM1, FBN2,
FBXO5, FCRL6, FCRLB, FDFT1, FDPS, FEN1, FERMT2, FFAR2, FGD6, FGF10, FGF13, FGFRL1, FHDC1, FIGNL1, FJX1, FLNB, FLRT3, FLT1, FNDC3B, FOLH1, FOLH1B, FOSL1, FOXG1, FOXL1, FOXM1,
FPR1, FRK, FRZB, FUBP3, FZD7, GABRA1, GABRB3, GAL, GALE, GALNT18, GCH1, GCNT2, GDA, GEMIN4, GEN1, GFOD1, GGCT, GGTA1, GINS2, GIPC2, GJB2, GJB3, GLA, GLG1, GLP1R,
GMNN, GNL3, GNL3L, GPR149, GPR17, GPR85, GPRC5A, GPRC5B, GPT2, GRB10, GREM1, GRIA4, GRID1, GRIK2, GRM7, GRPR, GRWD1, GSR, GSS, GSTCD, GSTO2, GTF3C3, GTSE1, GZMB, GZMH,
HAS2, HBEGF, HCAR2, HCAR3, HDAC2, HDC, HEATR1, HELLS, HHAT, HIF1A, HK1, HMGA2, HMGB3, HMGCR, HMMR, HOMER1, HOXB7, HOXB8, HOXB9, HOXD1, HOXD10, HOXD8, HOXD9, HS2ST1, HS3ST1,
HS3ST3B1, HS3ST6, HSD17B7, HSPA13, HSPA1A, HSPA1B, HSPA4L, HTR1B, ID4, IFFO2, IFT74, IGF1R, IGF2BP2, IGF2BP3, IGF2R, IL10, IL11, IL13RA2, IL1R2, IL1RAP, IL1RN, IL6, INCENP, ING2, INHBA,
INHBB, INTS2, IPMK, IPO7, IQGAP3, IRF6, ITGA1, ITGA2, ITGA3, ITGA6, ITGA8, ITGAV, ITGB3, ITPRIP, KCNE3, KCNK2, KCNMB4, KCNN4, KIF11, KIF15, KIF18A, KIF18B, KIF20A, KIF20B, KIF22,
KIF23, KIF26B, KIF2A, KIF2C, KIFC1, KLF4, KLHL1, KLK6, KLK7, KNSTRN, KNTC1, KPNA2, KPNA3, KRT12, KRT18, KRT20, KRT23, KRT6A, KRT6B, KRT6C, KRT76, KRT8, LAMC2, LARP4, LCN2,
LCORL, LDLR, LEO1, LEPR, LGALS2, LGALS7, LGALS7B, LGR6, LHX6, LHX8, LIG1, LIPT2, LMNB1, LMOD2, LPAR4, LRCH2, LRIG1, LRP11, LRP12, LRR1, LRRC8B, LRRC8D, LRRK2, LRRN3, LSM12,
LY75, LY75-CD302, LYPD6, LYVE1, MAD2L1, MAFF, MAML3, MAN2A1, MAP2, MAPK1, MASP1, MAST4, MASTL, MBNL3, MCM10, MCM2, MCM3, MCM4, MCM5, MCM6, ME2, MEGF10, MEGF9, MEIS1, MELK,
MEST, MET, METAP2, MEX3A, MGARP, MGAT5, MIPOL1, MIS18BP1, MKI67, MMP10, MMP8, MMP9, MNDA, MORC1, MPZL1, MRPL17, MRPS22, MSANTD3-TMEFF1, MSLN, MSMO1, MSX1, MT3, MT4, MTAP, MTCL1,
MTFR1, MTFR2, MTHFD1L, MYBBP1A, MYBL1, MYBL2, MYCN, MYH10, MYO1B, MYO1D, NAA25, NAF1, NASP, NAV3, NCAM1, NCAPD2, NCAPG, NCAPG2, NCAPH, NCKAP1, NCS1, NDC1, NDC80, NDNF, NDP,
NDST3, NEFL, NEFM, NEIL3, NEK2, NETO2, NGEF, NIPAL1, NKAIN1, NKAIN2, NMNAT2, NOL10, NOLC1, NOMO1, NOMO2, NOMO3, NOP2, NOS2, NOTUM, NPPB, NPPC, NPTX1, NPTXR, NPY, NRCAM,
NRG1, NRP2, NSUN2, NT5DC3, NTM, NTS, NUCLEOLIN, NUDCD1, NUF2, NUP107, NUP205, NUP37, NUP43, NUP62, NUP62CL, NUSAP1, NXN, NXPH3, OCIAD2, OGDHL, OIP5, OLA1, OPN3, ORC1, OSBP2,
OSBPL6, P2RY2, PACRG, PAK1IP1, PAPPA, PAPSS1, PARD3, PARPBP, PARVB, PASK, PBK, PCBP3, PCDH17, PCDH7, PCDH8, PCDHGA10, PCDHGA12, PCDHGA4, PCDHGA5, PCDHGA7, PCDHGB1, PCDHGC5, PCOLCE2, PCYT1B, PDCD1LG2,
PDE3B, PDE6H, PEAK1, PFKL, PGF, PGM1, PGM2L1, PGPEP1L, PHLDA1, PHLDA2, PI15, PI4K2B, PIF1, PILRB, PIWIL2, PKP1, PLA2G12A, PLAA, PLAG1, PLAUR, PLCB1, PLET1, PLK1, PLK3, PLK4,
PLSCR1, PNLIP, PNO1, POLA1, POLE, POLE2, POLR3H, POPDC1, POPDC3, POU3F1, PP2D1, PPAT, PPBP, PPFIBP1, PPME1, PPP1R14C, PPP2R2B, PRC1, PREP, PRF1, PRIM2, PRKAR1B, PRKCB, PRKG2, PRR11,
PRSS12, PRUNE2, PSAT1, PSG1, PSG3, PSG4, PSG6, PSG7, PSG8, PSG9, PSMC3IP, PTER, PTGES, PTGS2, PTH2R, PTHLH, PTK7, PTPN12, PTPRF, PTPRK, PTPRN, PTPRZ1, PTRH1, PTTG1, PTTG2,
PTTG3P, PUS7, PVR, PVT1, PWP1, PXDC1, PYHIN1, RAB15, RAB3IP, RACGAP1, RAD18, RAD21, RAD23B, RAD51, RAD51AP1, RAD54B, RAD54L, RAMP3, RANGAP1, RAP2C, RASGRF1, RASL10A, RBBP4, RBP2, RBPMS2,
RCC1, RCN2, RDH10, REG3G, RERG, RFC3, RFC4, RGS17, RGS20, RHBDD1, RHOD, RHOV, RIN1, RND3, RNF183, RNF217, RNU11, ROBO2, ROPN1L, RORB, RRM1, RRM2, RRS1, RUNDC3A, RUVBL1,
RUVBL2, S100A3, S100A5, S100G, S1PR3, SAA1, SAA2, SACK1D, SAMD5, SCCPDH, SCFD2, SCG2, SCHIP1, SCIN, SCRG1, SCX, SDC4, SELE, SEMA3A, SEMA3D, SEMA5A, SERINC2, SERPINB2, SESTD1, SETX,
SFMBT2, SFN, SGIP1, SGMS2, SH2D5, SH3BGRL2, SH3KBP1, SHC4, SHCBP1, SHF, SHISA2, SHISA6, SHQ1, SIPA1L3, SIX4, SKA1, SKA3, SKP2, SLC14A1, SLC16A1, SLC16A11, SLC16A13, SLC16A3, SLC20A2, SLC25A13,
SLC25A21, SLC25A24, SLC25A30, SLC26A2, SLC26A7, SLC2A13, SLC2A14, SLC2A3, SLC35E4, SLC39A14, SLC39A6, SLC4A7, SLC6A15, SLC6A4, SLC7A1, SLC7A11, SLC7A5, SLC9A2, SLIT2, SLIT3, SMARCA5, SMARCC1, SMC2, SMG6, SMS,
SMYD2, SORCS1, SORCS2, SOX2, SOX4, SOX5, SOX9, SPAG5, SPATS2, SPC24, SPC25, SPDL1, SPECC1, SPHK1, SPINK2, SPRED1, SPRED2, SPRED3, SPRR1A, SPRY2, SPRY4, SQLE, SRC, STAC2, STAM,
STAMBPL1, STBD1, STC1, STEAP1, STEAP1B, STEAP2, STIL, STK3, STK32A, SUOX, SUV39H1, SV2C, SYNE3, SYNPR, SYT4, SYT7, TAC1, TACC3, TARM1, TBC1D1, TBC1D8B, TBX3, TCF12, TDG, TEAD1,
TEAD2, TEAD4, TENM3, TEX30, TFAP2A, TFEC, TFF1, TFG, TFRC, TGDS, TGOLN2, THOP1, TINAG, TIPARP, TK1, TLL1, TMED7, TMED7-TICAM2, TMEFF1, TMEM108, TMEM132D, TMEM171, TMEM200A, TMEM255A, TMEM26,
TMEM40, TMEM45A, TMEM74, TMEM97, TMPRSS11D, TMSB15A, TMTC3, TMTC4, TNFAIP6, TNFRSF11B, TNFRSF9, TNFSF11, TNFSF18, TNN, TNNT2, TNPO1, TOM1L1, TOP2A, TOPBP1, TPBG, TPX2, TRAIP, TRAM1L1, TREM1, TRIL,
TRIM16, TRIM16L, TRIM59, TRIM63, TRIP13, TROAP, TRPM3, TSHZ1, TSPAN9, TTK, TTLL12, TTYH2, TUBG1, TUFT1, TULP3, TWIST2, TXNRD1, TYMS, TYRO3, UBA6, UBALD2, UBE2C, UBE2E3, UBE2QL1, UBE2T,
UBQLN2, UCK2, UHRF1, ULBP1, ULBP2, ULBP3, UMPS, UNC5B, UTP20, VASH2, VAT1L, VCAN, VCL, VDAC1, VDR, VSIG2, VSIG4, VSTM2A, VSTM5, WDHD1, WDR75, WIF1, WIPI1, WNT16, WNT2,
WNT4, WNT5A, WNT7B, WWC1, XKR5, XPNPEP1, XPO4, XRCC5, XXYLT1, XYLT1, YAF2, YRDC, ZBTB10, ZFAND4, ZFAND5, ZWILCH, ZWINT
